Organism: Homo sapiens
Source: ChEA3 tissue library, adipose
Content: genes co-expressed with the factor in samples of this tissue

Co-expressed genes (300):
AP1AR, TRIM23, TBK1, ELMOD2, PDIK1L, CMTR2, RANBP6, MAP3K7, ABRAXAS2, SMARCAD1, ZNF770, TMX3, TSNAX, OTUD6B, ABCD3, EXOC5, ATAD1, LRRC40, ETAA1, DCAF17, ZBTB33, MYNN, PRPF40A, TTC33, ASB7,
CUL2, BMI1, SLC30A9, HSF2, RLIG1, COIL, LMBRD2, CDC40, ANKRD13C, NUP54, UFM1, ITCH, TBC1D23, ASF1A, C2orf69, ZFR, SNX14, TWF1, TFAM, BTBD1, POLR2M, CUL5, FYTTD1, STAM2, NUDT21,
FPGT, CGGBP1, SLC25A46, GSKIP, RPAP3, FBXO28, NUDT12, RNF139, ACTR6, ARL6, PPP4R2, NAA30, RPE, TRAPPC13, MED21, THAP1, ANKRA2, RP2, ABHD13, SNRNP48, KLHL28, ZNF92, ZBTB1, USO1, ARL1,
MTPN, TRMT11, RNF170, TMED10, MSANTD4, RCBTB1, LIG4, TIPRL, LZIC, COMMD2, CHUK, ZNF597, COMMD8, FAR1, ZNF12, FKTN, UFL1, KLHL20, HCFC2, BBS7, CAAP1, CHIC1, GORAB, ALG6, ZNF146,
CPNE3, MIER3, VEZT, IMPACT, C10orf88, AGPS, DCPH1, APPBP2, SLC30A1, YME1L1, RBM18, SLC35A5, SPAST, MZT1, ANKIB1, TRMT1L, SEPSECS, VAMP7, EFR3A, ZNF230, ZBTB41, CAPZA1, FASTKD3, RAB33B, RECQL,
ZBTB11, NKAPD1, MAGT1, ZUP1, ALKBH8, ARMCX5, CHMP2B, CDC27, ATF2, MTMR6, NXT2, EIF2S1, DNAJB14, SOCS6, MTDH, ZNF501, DHX40, CAPZA2, URI1, TM9SF3, ZCCHC10, RBAK, SGPP1, SLC30A6, CGRRF1,
SAXO6, CHM, ARB2A, KRR1, RFK, NAA50, RBM45, EDEM3, FAM8A1, REEP3, ATG4C, ATP6V1C1, MTREX, UTP23, DDX20, VTA1, RBBP9, ZBTB26, FASTKD2, KIAA1586, MTFR1, PIGK, EFCAB7, RIOK3, RAB3GAP1,
GTF2H3, ACAP2, JKAMP, ZMYM1, DESI2, METTL18, CROT, FAM114A2, MBLAC2, G2E3, CASD1, LAMTOR3, ARL5A, FHIP2A, PCGF6, TMA16, MICU2, METTL14, ZNF354C, TMED7, POLR2B, PI4K2B, MOB4, PSMC6, SCFD1,
AKAP10, PRKACB, BIRC2, POLR3F, SIKE1, DENR, TRIQK, PRKD3, PDCD6IP, TCEA1, ZMPSTE24, MIS12, UBA3, ARHGAP12, TDG, ZFP1, TRMT10A, YES1, PPP2R3C, ARL13B, ENOX2, GNG12, WASHC4, BZW1, CAND1,
ERGIC2, SLC25A40, MFSD8, ZC3H15, ANKRD49, AASDH, CCDC126, SMAD5, SKIC3, MAPK8, VCPKMT, MAGOHB, PNPLA8, SOCS4, ARMC1, EEF1AKMT2, SPIN1, USP1, CEP44, CEP20, CLCN3, MED7, SSR1, CNOT7, ZNF24,
UBE2D1, CARNMT1, SACM1L, LTN1, TBCEL, TAF2, CNIH1, TRMT13, SCYL2, STT3B, ZNF184, GTF2E1, BLZF1, CEP120, TMEM167A, RAB10, DNAJC24, KLHL9, TMED2, DCLRE1A, ATG5, UBLCP1, SNX4, NEDD1, DHFR2,
TMEM267, C1D, ZZZ3, SLC71A1, INTS2, PPP1CB, XRCC4, C11orf58, BIVM, TMEM181, TAF9B, TSN, FAM217B, RNF138, ABCB10, CDC50A, MIB1, SPCS3, SLC26A2, ZNF260, SNX6, KPNA1, PDCL, XPO1, CCDC43

Transcription factor: ZBTB6 (zinc finger and BTB domain containing 6)
